Gene list: hsa-miR-216a
Species: Homo sapiens
Database: Harmonizome dataset TargetScan Predicted Conserved microRNA Targets
Link: http://www.targetscan.org/cgi-bin/targetscan/vert_70/targetscan.cgi?mirg=hsa-miR-216a
Set type: microRNA
Association: target gene-microRNA associations predicted using conserved miRNA seed sequences
Measurement: association by computational motif search

Genes (286):
CARMIL2 SERF2 TMEM161B EN2 ZNF805 BEX3 ZFYVE28 BOD1L1 ZNF234 USH2A TMEM255A ARMC5 HNF4G KIF21B UBE2V2 RANBP10 MARCKS CHMP1B NETO1 SPTBN1 CUX2 USF3 TCTN1 RER1 CD6
CDC26 MICAL2 CPEB4 JAK2 ZNF653 NABP1 DCAF12 MSL3 MAGI2 OLIG2 FZD5 TMIGD1 ZBTB5 ATP8B1 AKT1S1 ITCH TCERG1L RARB PEX13 CSK UPB1 CHMP5 CGGBP1 PCLAF NCOA1
RBMS2 NIPBL CLDN12 UACA OLIG3 PRDM16 ZBTB2 TMEM91 TM2D1 GPBP1 ARID1A GNG12 NHLH2 PYROXD1 HOOK1 TTC28 BLOC1S5 MCC ITPR2 FBXO40 RAB11A ELAVL2 POM121 POM121C SSX2IP
ATXN7L3 MMP16 SCD EPHA5 HS3ST3B1 SEC22B GPBP1L1 SMPD3 ATP6V1A TGFBR2 SPATA2 SLC24A4 SIPA1L3 POU2F3 ZNF652 TMEM209 GALK2 KLHL3 LIN28B DCLK3 SLC23A3 ZYG11B BCL9 EPS15 DLX2
CORO2A STEAP3 PHAX HTR2C RP2 HACD3 SMAD7 KDM6B PPARGC1B PNRC1 ZC3H4 KIAA0930 PLAA SLC30A4 CSMD3 NPR3 LRTOMT LRP8 RFFL NAA50 SLC35D1 HDLBP BICRAL RNF138 APPL1
NKAPD1 RNASEH1 HNRNPDL NRK PLXNA1 PTPRT MYLIP MAL2 KLF12 ANO3 TTC4 PRPF38B VANGL2 PDSS2 ACOX1 MAPRE2 TAF5L LINC03042 NLK WIPF3 HSBP1 KLF13 CLK4 USP50 PAK2
NEUROG2 ZNF207 CAPN5 SLC22A3 ETF1 ARHGAP26 DEPDC1 DCUN1D4 CBL L3MBTL4 PDCD6IP IL36RN ZNF521 ZNF423 MID1 STX6 AJUBA NPAS2 BAHD1 FBXO45 TRAPPC14 YLPM1 FZD4 CIC SF3B3
CDK14 SERBP1 HTT KRT80 PCNX1 ZNF148 GLIPR2 ERC1 KDM7A ZEB1 SLC31A1 GPCPD1 TMEM35A MAPRE1 MGAM EIF4B GABRA1 NEO1 MEF2D ADCY5 MAF CD93 RAB6A TMEM106B SLC1A3
SP4 NACC1 GOLGA7B CELSR3 BPNT2 NEBL DPY19L1 CLYBL MATR3 CLMN MBL2 MKLN1 TAOK1 PRKCE RC3H1 XRRA1 CDC23 UBE2D4 TNPO2 FGF1 GFRA1 ZFP91 TTC9 CSNK2A1 CEMIP
CADM2 PDP2 PRKCA MGA PTP4A1 CAPN6 NR3C1 RPS6KA3 BCAT1 MIMS1 RERE SIKE1 RETREG2 MAP3K2 KDM5A SOX5 SLC26A7 STK38L PDK3 XIAP MED12L BMPR2 SLC39A14 SAR1B VCPIP1
BCL2L15 CELF2 LAMC1 PHF14 LPP SELENOI TMEM135 MTR HLF ARL3 FBXO33 DGCR2 KIAA0232 ANKFY1 NR5A2 PRPF40A PDE5A GATAD2B RSBN1 GNE PURB AQP2 PGM2L1 IKZF4 TEAD1
SP1 KLHL6 MEX3A LIPG ANKRD52 ZNF24 TNRC6C SEC22C BAZ2A PARD3B GRIP2
